Signature: Leukemia_Calln08_651genes
Species: Homo sapiens
Database: GeneSigDB
Description: Table 10 Comparison between 8 CLLs with high miR-15a/16-1 levels and 8 CLLs with low miR-15a/16-1 levels. 678 transcripts result significantly differentially expressed. The comparison between eight CLLs with high and low miR-15a/16-1 expression by EST oligonucleotide microarray analysis showed 678 Affymetrix probes(539 genes) significantly differentially expressed among the two groups (SI Table 10). Overall, 82 of 539 genes (15.2%) are ARE mRNAs, and 4 are predicted as targets by all three bioinformatics algorithms.
Tissue: Leukemia
Study organism: Human
Platform: affy_U133Plus2
Source paper: PMID 18362358, Table101

Genes (380):
ABCB1, ABHD14A, ACSM3, ACYP1, ADAMDEC1, ADRB2, AFF4, AHI1, AIM2, AKT2, ALDH18A1, ALDH6A1, ALOX5, ANKRD11, ANXA5, ANXA6, APBB1IP, APBB2, API5, APOBEC3G, AREL1, ARFIP1, ARFRP1, ARID5A, ARIH1,
ARL2, ARV1, ASXL2, ATP11A, ATP11B, ATP5F1C, ATP5PD, ATP6V1H, ATP8B1, AUH, AXIN1, B4GALT1, BCCIP, BCL11A, BLNK, BOLA3, BRAP, BTN3A2, BTN3A3, C18ORF21, C6orf136, CACUL1, CAND1, CANT1, CARD8,
CASP8, CAT, CBFA2T2, CBL, CBX4, CCDC186, CCNC, CCT5, CCT7, CCZ1B, CD58, CD79B, CDC14B, CDK5R1, CDKAL1, CDS2, CHPT1, CIAO2A, CIAPIN1, CKAP4, CKS1B, CLDN20, CNOT2, COMT, COPE,
COX11, COX15, CPAP, CREBL2, CRELD1, CRKL, CSNK1D, CSTB, CTPS1, CTRL, CTSS, CUL3, CUL4A, CYFIP1, CYSLTR1, DDX17, DDX52, DERL3, DHX8, DNAJA3, DYRK2, E2F5, EAF2, ECHDC1, EDRF1,
EEF1D, ELAVL1, ELF2, ELOA, ESS2, EVI2A, EXOSC1, EZH2, FAM76B, FAS, FBXO10, FBXO45, FBXW2, FCGR2B, FCGR2C, FCHSD2, FGD2, FGF7, FGL2, FLI1, FYRD1, FYTTD1, GFM1, GGA3, GMEB2,
GOLGA4, GOLGA5, GOLPH3L, GRAP, GSTT1, GTF2H1, H1-10, H1-2, H2AC14, H2AC6, H2BC10, H2BC12, H2BC12L, H2BC4, H2BC5, H2BC6, H2BC7, H2BC9, H3-3B, HACE1, HDAC9, HDDC3, HDHD2, HEMK1, HERC6,
HINT3, HIVEP1, HLA-DQA1, HPCAL1, HSD17B8, HSDL2, HSF2, HSPA1A, HSPA1B, HSPB1, ICAM2, ICOSLG, IER2, IER5, IGHA1, IL24, IL6ST, IL7, ILF3, IREB2, IRF2, IRF5, ITCH, JAK1, JUN,
KAT14, KAT6A, KCNRG, KIF1B, KIF5B, KLF12, KLF2, KLHL5, KLHL6, KMO, KNL1, KPNA3, LAIR1, LARS1, LAT2, LYSET, MAP3K9, MAPKAP1, MAX, MBNL2, MCL1, MCPH1, MCTS1, MDH2, MDM4,
MEA1, METAP2, MGST3, MOSMO, MPI, MRPL24, MS4A1, MSH2, MTIF3, MTMR10, MTSS1, NDRG3, NDUFA8, NDUFAF5, NDUFB5, NEK3, NKTR, NQO2, OAS1, OAS2, OGA, OGG1, OMA1, OPA1, OSBP,
OSGEPL1, OTUD1, PAFAH1B2, PAIP1, PALS1, PCMTD1, PCNX1, PDCD2, PDCD6IP, PDE6D, PEX6, PHB1, PHF20L1, PHKB, PIAS1, PIGF, PIGR, PIN4, PKIG, PLXNC1, PMS1, PNN, POLR1C, POLR1HASP, POLR3E,
PPHLN1, PPP1R10, PPP1R7, PPP2R1B, PPP4R1, PPT1, PRDM2, PRDX2, PRIM1, PRKCE, PRPSAP1, PSMB9, PSMD12, PSPC1, PTENP1, PYGM, QDPR, RAB12, RAB22A, RAB31, RAC2, RAD51C, RAE1, RANBP2, RANBP9,
RAPGEF2, RAPGEF5, RB1CC1, RBBP5, RFWD3, RHOB, RHOT1, RIDA, RNASEH1, RNASEH2A, RNASEL, RNF10, RNF5, RPL14, RPL38, RPS27L, RPUSD3, RUVBL2, RYK, SAMD9L, SAMSN1, SBNO1, SCRN2, SELL, SERPINI1,
SFPQ, SLC18A2, SLC25A25, SLC27A3, SLC35A1, SLC35B3, SLC36A4, SLC49A4, SMURF1, SNIP1, SNRPN, SNX9, SOCS5, SOS1, SP110, SPOCK2, STAMBP, STK35, STYXL1, SUPT4H1, SUPV3L1, SWI5, TACC1, TAF4, TAF5L,
TALDO1, TCF4, TCP11L2, TENT2, TFAM, TFB1M, TFB2M, THOC3, TIA1, TIGAR, TIMM23, TMEM11, TMEM14A, TMEM14C, TMEM230, TMEM41A, TMF1, TNFRSF17, TOR1AIP1, TP53BP2, TPM3, TRAC, TRADD, TRAF3IP3, TRIM11,
TSN, TXNDC5, TXNL4B, UBE2G1, UBE2J2, UGDH, UGP2, UQCC2, USP12, USP30, USP38, VIRMA, VKORC1, VTI1A, WSB1, YKT6, ZC3HAV1, ZCCHC7, ZFP36L2, ZFP64, ZIK1, ZNF133, ZNF136, ZNF141, ZNF317,
ZNF416, ZNF451, ZNF551, ZNF559, ZNF573
